# ZBTB8A (zinc finger and BTB domain containing 8A)

Organism: Homo sapiens
Source: TransmiR v3, ChIP-seq

Level 1: binding at a predicted promoter (161):
hsa-let-7a-3, hsa-let-7b, hsa-let-7f-2, hsa-mir-101-1, hsa-mir-10392, hsa-mir-10399, hsa-mir-10523, hsa-mir-106b, hsa-mir-10a, hsa-mir-11401, hsa-mir-1180, hsa-mir-1182, hsa-mir-1184-1, hsa-mir-12116, hsa-mir-12124, hsa-mir-12127, hsa-mir-12128, hsa-mir-12130, hsa-mir-12132, hsa-mir-12133, hsa-mir-12136, hsa-mir-1225, hsa-mir-1228, hsa-mir-1244-1, hsa-mir-1273h,
hsa-mir-1285-2, hsa-mir-1286, hsa-mir-1288, hsa-mir-1289-1, hsa-mir-1296, hsa-mir-1302-10, hsa-mir-141, hsa-mir-146b, hsa-mir-181c, hsa-mir-181d, hsa-mir-1913, hsa-mir-193b, hsa-mir-197, hsa-mir-200c, hsa-mir-2276, hsa-mir-25, hsa-mir-26b, hsa-mir-2861, hsa-mir-31, hsa-mir-3116-1, hsa-mir-3128, hsa-mir-3133, hsa-mir-3134, hsa-mir-3161, hsa-mir-3178,
hsa-mir-3180-1, hsa-mir-3180-2, hsa-mir-3180-3, hsa-mir-3180-4, hsa-mir-3180-5, hsa-mir-3202-1, hsa-mir-339, hsa-mir-342, hsa-mir-345, hsa-mir-3616, hsa-mir-3619, hsa-mir-3649, hsa-mir-365a, hsa-mir-3661, hsa-mir-3671, hsa-mir-3680-2, hsa-mir-3688-2, hsa-mir-3714, hsa-mir-375, hsa-mir-3919, hsa-mir-3921, hsa-mir-3943, hsa-mir-3960, hsa-mir-4251, hsa-mir-4256,
hsa-mir-4285, hsa-mir-4464, hsa-mir-4488, hsa-mir-4501, hsa-mir-4515, hsa-mir-4516, hsa-mir-4521, hsa-mir-4530, hsa-mir-4671, hsa-mir-4680, hsa-mir-4683, hsa-mir-4688, hsa-mir-4710, hsa-mir-4731, hsa-mir-4747, hsa-mir-4750, hsa-mir-4755, hsa-mir-4763, hsa-mir-4782, hsa-mir-4793, hsa-mir-4796, hsa-mir-4800, hsa-mir-486-1, hsa-mir-492, hsa-mir-4999,
hsa-mir-5002, hsa-mir-5008, hsa-mir-5192, hsa-mir-548c, hsa-mir-548n, hsa-mir-5585, hsa-mir-563, hsa-mir-568, hsa-mir-5696, hsa-mir-5787, hsa-mir-582, hsa-mir-604, hsa-mir-6077, hsa-mir-6083, hsa-mir-6089-1, hsa-mir-6090, hsa-mir-6131, hsa-mir-6132, hsa-mir-615, hsa-mir-626, hsa-mir-634, hsa-mir-640, hsa-mir-6508, hsa-mir-6511a-2, hsa-mir-6529,
hsa-mir-671, hsa-mir-6721, hsa-mir-6722, hsa-mir-6770-2, hsa-mir-6782, hsa-mir-6784, hsa-mir-6823, hsa-mir-6832, hsa-mir-6833, hsa-mir-6835, hsa-mir-6851, hsa-mir-6859-2, hsa-mir-6872, hsa-mir-6880, hsa-mir-6886, hsa-mir-6889, hsa-mir-7-3, hsa-mir-7107, hsa-mir-7161, hsa-mir-7844, hsa-mir-7855, hsa-mir-8057, hsa-mir-8063, hsa-mir-8089, hsa-mir-9-1,
hsa-mir-9-2, hsa-mir-92b, hsa-mir-93, hsa-mir-938, hsa-mir-943, hsa-mir-9718, hsa-mir-98, hsa-mir-9851, hsa-mir-9898, hsa-mir-9899, hsa-mir-9903

Level 2: binding at a promoter supported by high-throughput data (186):
hsa-let-7i, hsa-mir-103a-2, hsa-mir-124-3, hsa-mir-1255a, hsa-mir-1258, hsa-mir-1273d, hsa-mir-1278, hsa-mir-1281, hsa-mir-1292, hsa-mir-1294, hsa-mir-1303, hsa-mir-1305, hsa-mir-148b, hsa-mir-151a, hsa-mir-1537, hsa-mir-1539, hsa-mir-15a, hsa-mir-16-1, hsa-mir-182, hsa-mir-183, hsa-mir-1908, hsa-mir-191, hsa-mir-1914, hsa-mir-196a-1, hsa-mir-196b,
hsa-mir-2277, hsa-mir-26a-2, hsa-mir-28, hsa-mir-30a, hsa-mir-30c-1, hsa-mir-30c-2, hsa-mir-30e, hsa-mir-3121, hsa-mir-3122, hsa-mir-3137, hsa-mir-3139, hsa-mir-3155a, hsa-mir-3163, hsa-mir-3170, hsa-mir-3177, hsa-mir-3197, hsa-mir-3200, hsa-mir-324, hsa-mir-33a, hsa-mir-340, hsa-mir-3605, hsa-mir-3613, hsa-mir-3614, hsa-mir-3654, hsa-mir-3658,
hsa-mir-3677, hsa-mir-3684, hsa-mir-3692, hsa-mir-425, hsa-mir-4263, hsa-mir-4296, hsa-mir-4297, hsa-mir-4308, hsa-mir-4315-1, hsa-mir-4315-2, hsa-mir-4424, hsa-mir-4427, hsa-mir-4435-1, hsa-mir-4435-2, hsa-mir-4448, hsa-mir-4449, hsa-mir-4458, hsa-mir-4467, hsa-mir-4470, hsa-mir-4498, hsa-mir-449a, hsa-mir-449b, hsa-mir-449c, hsa-mir-4512, hsa-mir-4517,
hsa-mir-4523, hsa-mir-4665, hsa-mir-4668, hsa-mir-4707, hsa-mir-4721, hsa-mir-4723, hsa-mir-4751, hsa-mir-4762, hsa-mir-4768, hsa-mir-4774, hsa-mir-4784, hsa-mir-491, hsa-mir-5006, hsa-mir-5009, hsa-mir-505, hsa-mir-5090, hsa-mir-5094, hsa-mir-544b, hsa-mir-548aw, hsa-mir-548e, hsa-mir-548h-3, hsa-mir-548t, hsa-mir-550a-1, hsa-mir-551b, hsa-mir-554,
hsa-mir-562, hsa-mir-5682, hsa-mir-5687, hsa-mir-5690, hsa-mir-5697, hsa-mir-577, hsa-mir-578, hsa-mir-586, hsa-mir-592, hsa-mir-593, hsa-mir-598, hsa-mir-612, hsa-mir-6125, hsa-mir-613, hsa-mir-619, hsa-mir-623, hsa-mir-628, hsa-mir-630, hsa-mir-636, hsa-mir-637, hsa-mir-647, hsa-mir-648, hsa-mir-6511a-1, hsa-mir-6511b-1, hsa-mir-6511b-2,
hsa-mir-6512, hsa-mir-6514, hsa-mir-6717, hsa-mir-6726, hsa-mir-6728, hsa-mir-6730, hsa-mir-6734, hsa-mir-6735, hsa-mir-6741, hsa-mir-6748, hsa-mir-6755, hsa-mir-6766, hsa-mir-6767, hsa-mir-6769a, hsa-mir-6770-1, hsa-mir-6770-3, hsa-mir-6779, hsa-mir-6780a, hsa-mir-6786, hsa-mir-6797, hsa-mir-6799, hsa-mir-6802, hsa-mir-6803, hsa-mir-6804, hsa-mir-6806,
hsa-mir-6816, hsa-mir-6818, hsa-mir-6829, hsa-mir-6831, hsa-mir-6840, hsa-mir-6843, hsa-mir-6852, hsa-mir-6853, hsa-mir-6854, hsa-mir-6857, hsa-mir-6859-3, hsa-mir-6864, hsa-mir-6865, hsa-mir-6866, hsa-mir-6874, hsa-mir-6876, hsa-mir-6879, hsa-mir-6881, hsa-mir-6882, hsa-mir-6883, hsa-mir-6888, hsa-mir-7-1, hsa-mir-7110, hsa-mir-760, hsa-mir-762,
hsa-mir-7704, hsa-mir-7974, hsa-mir-8066, hsa-mir-8075, hsa-mir-8086, hsa-mir-922, hsa-mir-933, hsa-mir-937, hsa-mir-940, hsa-mir-942, hsa-mir-96
